Sinomicrurus macclellandi: curated Gene Ontology annotations
Source: UniProt-GOA
Evidence codes: ISS sequence or structural similarity

mitochondrial inner membrane (cellular component, GO:0005743)
- MT-CYB (Cytochrome b): located in, ISS
